# Cerebral hemorrhage with amyloidosis, hereditary, Dutch type

Organism: Homo sapiens
Source: DisGeNET, all sources
Class: Disease or Syndrome

Score 0.3 or more (1):
- APP (amyloid beta precursor protein)

Score below 0.1, mostly text-mined (19):
APOE, CRP, CSF2, CST3, LAMC2, SMAD2, NOTCH3, SERPINF1, SERPINF2, PSEN1, TGFB1, TGFBR2, BHLHE40, SCRN1, TSHZ1, DELEC1, SMOX, PAOX, LINC01672

UMLS: C2931672
